microRNA set: CD4-positive, alpha-beta T cell differentiation (GO:0043367)
Species: Mus musculus
Database: miEAA, GO Annotations indirect mature

microRNAs (24):
- mmu-miR-582-5p
- mmu-miR-5116
- mmu-miR-669f-3p
- mmu-let-7b-5p
- mmu-miR-345-3p
- mmu-miR-3470b
- mmu-miR-1983
- mmu-miR-335-3p
- mmu-miR-2183
- mmu-miR-463-3p
- mmu-miR-146a-5p
- mmu-miR-3062-5p
- mmu-miR-149-5p
- mmu-miR-412-3p
- mmu-miR-495-3p
- mmu-miR-296-3p
- mmu-miR-3473c
- mmu-miR-146b-5p
- mmu-miR-703
- mmu-miR-692
- mmu-miR-210-3p
- mmu-miR-1958
- mmu-miR-224-5p
- mmu-miR-1192
